Organism: Homo sapiens
Source: ChEA3 tissue library, retina
Content: genes co-expressed with the factor in samples of this tissue

Co-expressed genes (300):
LYSMD4, MATCAP1, ANP32A, FAM219B, ZKSCAN2, RND2, SNN, CDH20, TMEM35A, PJA1, STMN4, TMEM121B, ZCCHC12, MAPT, SEZ6L, SBK1, FXYD6, CDK5R1, GDAP1L1, PAK5, PRPSAP2, CELF5, KCTD15, CACNG4, PIP4K2B,
PRRT2, LUC7L, CELF4, RBM4B, ARK2C, PARP6, TCEAL7, ZNF521, ATL1, MYT1, ZNF423, SHD, ZNF512, ACTL6B, RALGPS1, SEPTIN6, DLG3, NOVA2, RNF112, REEP1, SEPTIN3, NSG2, SH2D7, RTN1, KCNQ2,
GABBR1, CRMP1, RIMS3, ABAT, LRRC49, ATXN7L3B, MAP6, NCAN, SUGP2, ZSCAN26, CADM3, VSX2, ACVR1B, ZSWIM5, ATCAY, FXYD7, NALF2, SHF, CLEC18B, GDPD2, PIAS1, CD200, CRABP1, GPR173, CELF3,
RHBDL3, ASTN1, MPO, TSNAXIP1, SHISA7, ELAVL3, RAX, DNAAF9, ZNF671, MAGEE2, METTL3, PKIA, KLHDC8A, ZNF532, CNTNAP4, CECR2, POU2F2, TRO, NECAB2, FNDC5, TMEM132E, ULK2, CASTOR3P, CBFA2T3, PDZD4,
PTPRO, HDAC6, ATAT1, IP6K2, HTATSF1, FAM168A, ZFP1, MTMR4, ARHGAP33, ULK3, ZNF609, ZNF337, PHC1, YPEL1, LRRN3, GTF2IP4, JPH4, TP53BP1, ADAM11, ZNF606, GOLGA2P7, TUBA1A, ZSCAN29, ISLR2, SUPT7L,
ZNF776, GPRASP3, KIDINS220, DTX3, TMEM178A, WDR48, ZDHHC8BP, NLGN3, TSPOAP1, EML1, TMSB15A, MAGED4B, GABBR2, MCF2L, ZSCAN2, MGAT3, RP11-96L14.8, DNALI1, CTD-3018O17.5, ZNF627, DCLK2, TEX14BP, DNAJB5, DIPK1C, CENPV,
PDE9A, DNMT3B, TLE6, LPAR2, GNG2, CFDP1, INPP5F, IGLON5, PATZ1, MLLT11, CELF6, LRRC37B, NNAT, PLCH1, CPXM1, OLFM1, KIAA0408, CTCF, VANGL2, CEP15, HMGN2P15, ZACN, RP5-981L23.2, GPRASP2, KAT8,
CHRNB4, CEP95, RP4-669P10.19, KMT5B, DPYSL5, CASC3, GABPB1, CBLN2, ZNF232, MEX3A, MAGOH2P, PAFAH1B1, BMERB1, CTNND2, ZFP90, SOX3, ZNF211, PAIP2, VSTM2B, RNF144A, MYO15B, MKRN1, RTL5, KLHL14, VSTM2L,
GTF2IP1, PSD2, PREX1, MEAF6, ENSA, ZIK1, TARS3, RNF146, DCLK1, VEZF1, ASXL3, MAPK8, PCYT1B, TSTD2, BEND5, PTPN5, ADAMTS18, PNMA1, HSDL1, SMPD3, TMTC4, FBN3, NSG1, C14orf132, STMN2,
VPS45, SMARCE1, SEMA6D, ING4, COX20, RHOT1, TMEM151B, MUM1, MTERF2, MSI2, YTHDC1, CSRNP2, CARMIL3, MSL1, C2CD5, CDK3, DCTN5, PCDH19, LSM11, KIF5C, RP11-437B10.1, ZNF22, ZNF594, COPG2, DCAF8,
FAM131B, FYN, PAK3, GDAP1, EFS, GDPD3, MMD, CTB-167G5.7, CIB2, ZNF24, ANKZF1, KDM3B, SORCS2, TMOD2, DACH2, ARHGEF7, RBM6, PFKM, SPIN3, CACNA2D2, SEMA6A, HMG20A, USP43, PIRT, OLIG2,
PARP16, INA, GOLGA6L9, RP11-182J1.14, NXF4, ZNF134, PI4KAP2, PNMA3, SOX2, SLC7A3, DACH1, ISL1, UNC13A, ZCCHC18, IFT27, FGFBP3, ZNF711, DYNC1I2, ADARB1, SCN3B, STMN1, TRIB2, RUFY3, RRN3P1, ZSCAN9

Transcription factor: ZNF821 (zinc finger protein 821)
